ZMAT2
Homo sapiens, Enrichr library Enrichr Submissions TF-Gene Coocurrence

Set type: genes that most often occur with a transcription factor in gene lists submitted by users
Resource: http://amp.pharm.mssm.edu/Enrichr

Genes (299):
CALM2, ACTB, RPLP0, ATP5F1B, SNRPB2, ERH, HSPA8, RPL21, DDR2, RPS4X, NDUFAB1, PGK1, PHF5A, RPLP1, SRSF2, PSMC4, DNAJC8, ATP5IF1, RBX1, GPI, NACA, PSMA6, LDHA, PSMB1, LGALS1,
RPLP2, HSP90AA1, CCT7, PABPC1, HNRNPU, NDUFB9, CBX3, COX7C, SF3B5, SUMO1, NUCKS1, COXFA4, PRDX5, RPL34, MRFAP1, GTPBP4, ATP5MF, SOD1, CFL1, RPS21, YBX1, CWC15, SET, UQCRQ, RPL5,
RPS20, ATP6V0B, RPL27A, UFC1, COX6C, MLF2, RPS24, COX5A, PFDN1, RPS26, HSBP1, ANP32E, CALR, NHP2, MRPS12, EEF1G, RPL12, FTH1, CIRBP, PSMD14, PSMD7, HNRNPA2B1, TMA7, NUCLEOLIN, PSMB3,
PFDN5, SEM1, SF3B1, TMSB10, ELOB, RPL23A, RPL37A, EDF1, OAZ1, RPS10, UBC, SLC25A3, GPX4, CHCHD2, RPL4, EIF3E, UQCRH, HSPE1, RPL13, NCOA3, AP2S1, POMP, NDUFA13, CYCS, RPL30,
LDHB, PSMA1, UQCR10, RPS14, RPL8, SRSF3, DDOST, EIF5, POLR1G, ATP5PD, RPL24, ARL6IP1, ATP5F1A, RPS27A, RPS3, PSMA5, CCT2, PKM, RPS5, RPL7A, ACTG1, ATP6V1D, CFDP1, SNRPD3, CHMP4B,
RPS6, RPL14, NONO, DHX15, EIF5A, RPL26, PRDX1, ATP5PO, PFN1, SKP1, MYL6, TPI1, PRDX6, GAPDH, UBL5, CHMP2A, HSP90B1, RPL29, NME1, RPL7, CCT8, PARK7, RPS29, COX7A2, YWHAB,
RPL39, ARPC3, NDUFB10, DDX5, RPL36AL, ARPC2, RPL10A, RPL17, COX5B, ATP5MK, PSMA7, RPL13A, IK, DYNLL1, NDUFA1, RPL31, PSMB4, PSMD4, PHB2, HSP90AB1, TCP1, SNRPD1, EEF1A1, RPL18, ANXA2,
RPL38, HNRNPC, RPSA, CNBP, RPL9, FAU, RPL35A, TBCA, RPL28, POLR1B, BUD31, H2AZ1, PSMB5, FIS1, TUBA1B, RPL11, RPS19, SSB, RPS16, RPL37, NEDD8, UBB, VDAC1, HOOK1, DNAJA1,
PTMA, PSMC5, HSPA9, EIF1, RPL23, RPS9, CALM1, YWHAZ, ENO1, EEF2, RPL36, DDX1, PSMB7, MRPS7, ROMO1, RPS23, THOC7, SRP14, PAIP2, B2M, PEBP1, RPS8, HNRNPA1, DBI, ITM2C,
HSPA5, MDH1, COX6B1, UQCRB, RPS11, NOP10, RPS28, NDUFA2, HDGF, POLR2G, ATP5PB, EPRS1, PSMD8, FBL, PSMA4, HINT1, NPM1, YWHAE, BTF3, RPL32, RAN, RPS13, HMGB1, S100A10, SH3BGRL3,
BHLHE40, RPL6, CTDSP2, SERBP1, RPS2, MARCKSL1, RPL3, SUB1, SNRPF, RPL15, SNRPE, RPS25, NOP53, DAD1, EEF1B2, SNRPD2, RPL35, RACK1, HMGB2, RPS15, TPT1, PPIA, ALDOA, TRAF3, TUBB,
RPL19, NDUFA12, COX4I1, ATP5F1C, NARS1, CCT5, CCT3, EIF2S2, MYL12B, RPL27, EIF3D, MRPL41, RPL22, RPS15A, PSMB6, ATP6V1E1, HNRNPAB, PRNP, RPS18, ATP5F1E, DDX21, HNRNPK, ATP6V1G1, COX7B
